# absence epilepsy

Organism: Homo sapiens
Source: DISEASES (Jensen lab), knowledge channel; confidence from 1 to 5

An electroclinical syndrome characterized by the occurrence of generalized onset seizures that cause lapses in awareness, begin and end abruptly, typically last only a few seconds and are associated with abnormal spike-wave discharges as seen by electroencephalogram.

Genes annotated directly: confidence 5, MedlinePlus (16):
ALG13 CACNA1H CACNB4 CHD2 CLCN2 DNM1 EFHC1 FOXG1 GABRA1 GABRB3 GABRD GABRG2 JRK SCN1A SCN8A STXBP1

Identifier: DOID:0070309
Synonyms: absence epilepsies; absence seizure; Absence Seizure Disorder; Absence Seizure Disorders; absence seizures; GENERALIZED NON-MOTOR (ABSENCE) SEIZURE
Parent terms: is a electroclinical syndrome
Child terms with annotated genes: childhood electroclinical syndrome (12); adolescence-adult electroclinical syndrome (5)
